Organism: Mus musculus
Source: miEAA, NPInter mature

microRNAs (47):
mmu-miR-18b-5p mmu-miR-196a-5p mmu-miR-296-5p mmu-miR-423-3p mmu-miR-876-5p mmu-miR-491-5p mmu-miR-151-3p mmu-miR-6339 mmu-miR-185-5p mmu-miR-7002-3p mmu-miR-190b-5p mmu-miR-96-5p mmu-miR-128-3p mmu-miR-138-5p mmu-miR-410-3p mmu-miR-532-5p mmu-miR-7b-5p mmu-miR-133b-3p mmu-miR-192-5p mmu-miR-133c mmu-miR-379-5p mmu-miR-1961 mmu-miR-882 mmu-miR-218-5p mmu-miR-7003-5p
mmu-miR-590-5p mmu-miR-369-3p mmu-miR-497a-5p mmu-miR-182-5p mmu-miR-28a-5p mmu-miR-6386 mmu-miR-758-3p mmu-miR-215-5p mmu-miR-376c-3p mmu-miR-489-3p mmu-miR-18a-5p mmu-miR-190a-5p mmu-miR-7a-5p mmu-miR-323-3p mmu-miR-6921-5p mmu-miR-143-3p mmu-miR-1197-3p mmu-miR-411-3p mmu-miR-3473a mmu-miR-425-5p mmu-miR-543-3p mmu-miR-6539

microRNA set: AY172335.3
